TNNI3K (Homo sapiens): relations recorded in curated interaction databases

TNNI3K interacts with ACTA1 (IntAct/BioGRID/HPRD) [PMID 12721663]; ACTC1 (IntAct/BioGRID/HPRD) [PMID 12721663]; AIP (IntAct/BioGRID/HPRD) [PMID 12721663]; ASB3 (IntAct/BioGRID) [PMID 32707033, 33961781]; CDC37 (IntAct/BioGRID) [PMID 32707033]; ECT2 (BioGRID) [PMID 31586073]; ELOB (IntAct/BioGRID) [PMID 32707033]; FABP3 (IntAct/BioGRID/HPRD) [PMID 12721663]; FBXO4 (IntAct/BioGRID) [PMID 32296183]; H2AC20 (IntAct/BioGRID) [PMID 32707033]; HADHB (IntAct/BioGRID/HPRD) [PMID 12721663]; HIF1AN (IntAct/BioGRID) [PMID 32707033, 33961781]; HSP90AA1 (IntAct/BioGRID) [PMID 22939624, 32707033]; HSP90AB1 (IntAct/BioGRID) [PMID 22939624, 32707033]; KLHL42 (BioGRID) [PMID 33961781]; LCOR (IntAct) [PMID 35914814]; MYBPC3 (IntAct/BioGRID/HPRD) [PMID 12721663]; PIM2 (IntAct/BioGRID) [PMID 32707033]; TNNI3 (IntAct/BioGRID/HPRD) [PMID 12721663, 23369981].